Organism: Caenorhabditis elegans
Source: WormEnrichr library GO Biological Process AutoRIF Predicted zscore
Set type: genes predicted for the term from their co-expression with genes already linked to it

Genes (200):
prom-1, mip-2, memi-2, egg-5, meg-2, zif-1, ifet-1, perm-1, H04D03.2, nyn-2, T01C3.3, zhp-4, num-1, cey-2, sun-1, cec-10, Y14H12B.2, hrde-1, cpar-1, meg-1, sumv-1, tbc-2, R04D3.3, nefr-1, usip-1,
samp-1, npp-9, puf-6, wdr-20, pph-4.2, hmg-12, zwl-1, egg-2, F19B10.5, F52B5.2, ced-3, zyg-11, ani-1, gls-1, nse-1, acs-13, sqv-5, tdc-1, mina-1, wdr-4, pos-1, fem-2, C16C10.1, ent-5, mip-1,
orc-1, F14H3.5, F54D10.5, cdc-48.1, chl-1, spat-1, F31B9.3, C27C12.3, ima-1, rmh-1, Y50D4C.6, haps-1, plk-1, xpo-2, gln-6, xnd-1, C50E3.5, mrp-4, puf-10, lin-54, rict-1, gfat-2, pie-1, spn-4, gras-1,
gla-3, gld-3, sup-17, ced-2, D1044.6, trcs-2, cdc-25.1, rnp-8, cgh-1, evl-18, air-1, mre-11, nos-1, H14E04.2, zipt-7.1, ntl-2.2, rme-2, F48A11.4, R05H10.3, egg-6, T11G6.5, pgap-1, mex-5, F32D1.7, npp-7,
K09E3.7, tbp-1, psf-3, ZC53.1, rga-3, cyb-2.2, C50B6.3, Y43E12A.3, cbd-1, rpt-1, C27D9.1, wago-1, meg-4, dna-2, egg-4, oma-2, wdr-5.3, chin-1, gex-5, par-3, srdf-3, pgm-3, bath-41, deps-1, kin-4,
snpc-1.2, inx-22, egg-1, W06B4.1, egg-3, Y73B6BL.23, chs-1, F07H5.10, npp-14, mei-1, M01E5.3, memi-1, cpg-1, mex-1, puf-3, act-2, let-99, C08F8.3, Y65A5A.2, ZK616.5, tdpt-1, gyg-2, T24D1.3, lotr-1, cpna-3,
ooc-3, nemp-1, aka-1, rskn-1, daf-18, set-14, gpd-1, exo-3, glp-1, tag-266, puf-5, F31F6.1, Y57A10A.31, K12D12.5, cey-3, icp-1, pid-3, mex-6, picc-1, fsn-1, rcor-1, ari-1.4, F23D12.2, maph-1.2, syp-5,
ima-2, oops-1, ptc-1, apx-1, tpxl-1, hpo-40, T13F2.6, hmg-20, wee-1.3, kca-1, dgtr-1, F45F2.10, marc-3, memi-3, W03C9.2, cyb-2.1, puf-11, wago-4, gln-5, mbtr-1, cye-1, sep-1, F46B6.5, pup-2, cpb-3

Gene set: positive regulation of meiosis I (GO:0060903)
